ELK4 (ETS transcription factor ELK4)
Homo sapiens, ChEA3 tissue library, upper GI

Content: genes co-expressed with the factor in samples of this tissue

Co-expressed genes (300):
RGPD8 SNX18P24 PCDHGC4 CTD-3105H18.16 PCARE UTY H4C5 FAR2P4 CLDN20 FEM1B DCAF13P3 ZNF75BP UBASH3A H4C2 H2AC21 PHB2 RPL3 LDHAP2 CCR9 CNTF ZMYM2 ENPP7P11 DDX11L2 RPL12P9 AGGF1P3
RP11-460N20.4 RP11-428P16.2 AL772307.1 SLC22A13 HAUS6P3 AL513122.1 SNX18P14 RNF17 HMGB3P31 RSL24D1P1 RP11-343C2.10 AL022578.1 H4C16 TMEM97P1 ASCL4 ETDB DDX43P1 ACTL10 FHP1 RP11-452D2.1 XPO6P1 UST HPS6 H2AC11 KLRC4
RPL7P46 TNPO1P3 TNPO1P2 MAGED4 AC007041.2 RP11-473P24.2 EWSR1 NOP56 NDUFS7 ABHD17C ACTG1P12 EXOSC3P1 ZNF812P EIF4A2 DDX39B C19orf48P CTA-313A17.3 ANO7L1 WBP1 RNF169 GRAP ADCY9 NPM1P14 TP53TG3C ITPR2
NLRP10 RP11-368J22.2 DNAJB12 H2AC12 AC069368.3 H2AC16 SRSF5 BLTP3A ITGB1BP2 ZPR1 RP11-569G9.7 UGT1A8 MFSD1 FASTKD4 CSKMT LLNLF-173C4.1 UBAP2 RPS10-NUDT3 EDEM1 RP11-287D1.3 TAF1D BRD7P5 STAG3 GNL3 PCDHGA11
FSD2 COX20P1 EHD2 ZGPAT UBAP2L HES7 ACOX1 RACK1 DKC1 RANBP1 ZNF460 EPAS1 H3C8 H4C8 RPL4 PRDM1 TCAF1P1 DPP9 SNHG32 RANBP2 SCAND3 ATP11B ADRB2 PTAR1 EIF4G2
SLC34A3 MTND2P26 VMP1 H4C1 HECTD1 CTC1 PLEKHM1 CEACAM1 KDM7A GP1BA RC3H2 C9orf43 TEX101 CHRNG TNPO1 ZNF484 TPSAB1 ZNF75A NAMPTP1 SLC22A23 RPL35AP33 DDX3X H2BC12L KIAA1217 SETP5
NOP53 TRO AC010522.1 ARHGEF12 SIAE H2AC4 RABGGTB MBOAT1 TMPPE TMC5 MAP3K9 SPPL2B BIVM-ERCC5 IGF2R C6orf132 TEAD1 SLC2A3P1 RP11-701H24.9 G3BP1 SORT1 NR2C2 KRT32 NOP58 WNT6 PCGF5
TMEM107 HINT3 GBP2 PDCD4 MTRNR2L4 AC006486.9 RHOT1P2 CH17-385C13.2 LRP1 RP11-345J4.3 CCAR1 RASSF10 ATL2 CMTM4 MAP4K5 RP11-887P2.3 TRIP12 VPS13D TAF15 AC069282.6 MTND2P28 COBLL1 TFCP2L1 GATA2 RP11-397P13.6
FOSL2 SACK1A RP11-668G10.2 PCDHGB5 BEND3 BLTP2 TMEM45B GRB7 HUWE1 BIRC6 AC003002.4 TEPSIN EIF4A1 POF1B ATL3 GDF7 SLC45A3 GNPTAB ABLIM1 AFF4 TOP2B NEK8 RP11-1166P10.1 DENND11 FOXN1
RP11-15J10.1 EPHA1 RPL17 DDB1 NCKAP1 CLTC PLCG2 SDR42E1 H3C2 CHCHD2P9 CDC5L ERAP1 ACAP3 UHMK1 SLC10A1 KLHL11 SNX18P12 SACK1B PATJ UTRN AC005943.2 SELENOI KLF13 RP11-404P21.8 RP11-231C18.3
KPNA4 ZNF837 LNPEP HIPK2 H2BC7 SPTBN1 RLIM RP11-488L18.4 FOXO1 RP11-390P2.2 RAPGEF5 UBR4 AKAP11 EHF RP11-775J23.2 IL13RA1 SGK1 SLC5A3 SETDB1 CTNND1 USP31 AFF1 TAS1R3 RBMS1P1 C3
AC112497.1 CTD-3148I10.9 NOTCH2 ZNF354B C2orf42 PTPN13 FAM204BP SMURF2 CA12 BNIP3P4 RP11-392A14.9 HERC3 NOXO1 RP11-51L5.7 GALNT14 SIT1 RPL21P23 HIPK3 CYP2A6 DOCK9 CLIP1 RP11-599B13.9 COL12A1 CPD CICP3
